# NADP+ binding

Organism: Pseudomonas aeruginosa PAO1
Source: Gene Ontology annotations
Aspect: molecular function
Evidence codes: IEA electronic annotation; ISS sequence or structural similarity

Binding to the oxidized form, NADP+, of nicotinamide-adenine dinucleotide phosphate, a coenzyme involved in many redox and biosynthetic reactions.

Genes annotated directly (4):
- argC (N-acetyl-gamma-glutamyl-phosphate reductase): enables, IEA
- folA (dihydrofolate reductase): enables, IEA
- gmd (GDP-mannose 4,6-dehydratase): enables, IEA
- PA1252 (bifunctional Delta(1)-pyrroline-2-carboxylate/Delta(1)-piperideine-2-carboxylate reductase): enables, ISS

Identifier: GO:0070401
Synonyms: NADP (oxidized) binding; oxidized NADP binding; oxidized nicotinamide adenine dinucleotide phosphate binding
Parent terms: is a anion binding; is a NADP binding
